Organism: Mus musculus
Source: miEAA, NPInter mature

microRNAs (24):
- mmu-miR-871-5p
- mmu-miR-1192
- mmu-miR-190b-5p
- mmu-miR-133a-3p
- mmu-miR-539-3p
- mmu-miR-465b-3p
- mmu-miR-802-5p
- mmu-miR-7a-1-3p
- mmu-miR-374b-3p
- mmu-miR-302c-3p
- mmu-miR-302b-3p
- mmu-miR-295-3p
- mmu-miR-490-3p
- mmu-miR-875-3p
- mmu-miR-465a-3p
- mmu-miR-320-3p
- mmu-miR-495-3p
- mmu-miR-694
- mmu-miR-194-5p
- mmu-miR-190a-5p
- mmu-miR-1936
- mmu-miR-1199-5p
- mmu-miR-465c-3p
- mmu-miR-186-3p

microRNA set: Taf2
